Relations of Homo sapiens GOLGA7 in curated interaction databases, through Pathway Commons

GOLGA7 interacts with ACIN1 (BioGRID) [PMID 33961781]; ACTN2 (IntAct/BioGRID) [PMID 25910212]; APEX1 (BioGRID) [PMID 28986522]; APOA1 (IntAct) [PMID 33845483]; BDH2 (BioGRID) [PMID 33961781]; CD81 (IntAct) [PMID 32900848]; CDC42 (BioGRID) [PMID 31871319]; CFTR (IntAct) [PMID 36012204]; CKAP4 (BioGRID) [PMID 33961781]; CLDND1 (IntAct/BioGRID) [PMID 26186194, 28514442, 33961781, 35271311]; COX7A2 (BioGRID) [PMID 33961781]; DNTTIP2 (BioGRID) [PMID 33961781]; EMG1 (BioGRID) [PMID 33961781]; FAM72D (IntAct/BioGRID) [PMID 32296183]; FGFR3 (IntAct) [PMID 32814053]; GOLGA3 (BioGRID/HPRD) [PMID 14522980]; GYPA (IntAct/BioGRID) [PMID 28514442, 33961781]; H2AC20 (BioGRID) [PMID 33961781]; H2AC21 (BioGRID) [PMID 33961781]; H3-7 (BioGRID) [PMID 33961781]; HAVCR2 (IntAct/BioGRID) [PMID 28514442, 33961781]; HBD (BioGRID) [PMID 33961781]; KCNIP2 (IntAct/BioGRID) [PMID 32296183]; KCNIP3 (IntAct/BioGRID) [PMID 32296183]; KCNIP4 (IntAct/BioGRID) [PMID 32296183].
GOLGA7 interacts with MACROH2A1 (BioGRID) [PMID 33961781]; MESD (IntAct/BioGRID) [PMID 32296183]; MFSD4A (IntAct/BioGRID) [PMID 28514442, 33961781]; MID2 (IntAct/BioGRID) [PMID 32296183]; MPL (BioGRID) [PMID 33961781]; MT-ND4 (BioGRID) [PMID 33961781]; NAA50 (BioGRID) [PMID 33961781]; NCALD (IntAct/BioGRID) [PMID 32296183]; NOC2L (BioGRID) [PMID 33961781]; NOL11 (BioGRID) [PMID 33961781]; NUPR1 (BioGRID) [PMID 32780723]; PPP1CC (BioGRID) [PMID 23080069]; PTPN1 (BioGRID) [PMID 33961781]; RAB5A (BioGRID) [PMID 33961781]; RAC1 (BioGRID) [PMID 31871319]; RAD21 (BioGRID) [PMID 33961781]; RDH11 (BioGRID) [PMID 33961781]; RHOC (BioGRID) [PMID 31871319]; RHOG (BioGRID) [PMID 31871319]; RND1 (BioGRID) [PMID 31871319]; RND2 (BioGRID) [PMID 31871319]; RNF4 (BioGRID) [PMID 29180619]; SEC11A (BioGRID) [PMID 33961781]; SLC1A1 (IntAct/BioGRID) [PMID 28514442, 33961781]; SSRP1 (BioGRID) [PMID 33961781].
GOLGA7 interacts with SUPT16H (BioGRID) [PMID 33961781]; TBL3 (BioGRID) [PMID 33961781]; TCIRG1 (BioGRID) [PMID 33961781]; TMEFF1 (BioGRID) [PMID 26186194]; TNIP2 (BioGRID) [PMID 27609421]; TOMM40 (BioGRID) [PMID 33961781]; TPM2 (BioGRID) [PMID 33961781]; TSPAN3 (IntAct/BioGRID) [PMID 26186194, 28514442, 33961781]; UBTF (BioGRID) [PMID 33961781]; UTP18 (BioGRID) [PMID 33961781]; UTP4 (BioGRID) [PMID 33961781]; VCAM1 (IntAct) [PMID 22623428]; VRK1 (BioGRID) [PMID 33961781]; ZDHHC5 (IntAct/BioGRID) [PMID 31402609, 34117209, 35271311].